Organism: Homo sapiens
Source: Enrichr library Virus-Host PPI P-HIPSTer 2020
Set type: human proteins that interact, or are predicted to interact, with a virus or viral protein
Resource: http://phipster.org/

Genes (82):
- ABL1 (ABL proto-oncogene 1, non-receptor tyrosine kinase)
- ANGPTL2 (angiopoietin like 2)
- APLP1 (amyloid beta precursor like protein 1)
- APP (amyloid beta precursor protein)
- ARHGAP29 (Rho GTPase activating protein 29)
- ATM (ATM serine/threonine kinase)
- BAG3 (BAG cochaperone 3)
- BRCA1 (BRCA1 DNA repair associated)
- BTRC (beta-transducin repeat containing E3 ubiquitin protein ligase)
- CALM1 (calmodulin 1)
- CBL (Cbl proto-oncogene)
- CD8A (CD8 subunit alpha)
- CDK2 (cyclin dependent kinase 2)
- CSNK2A1 (casein kinase 2 alpha 1)
- CTNNB1 (catenin beta 1)
- CUL1 (cullin 1)
- DYNC1H1 (dynein cytoplasmic 1 heavy chain 1)
- EGFR (epidermal growth factor receptor)
- EP300 (EP300 lysine acetyltransferase)
- ERICH2 (glutamate rich 2)
- ESR1 (estrogen receptor 1)
- EZR (ezrin)
- FGB (fibrinogen beta chain)
- FGL1 (fibrinogen like 1)
- FN1 (fibronectin 1)
- FTH1 (ferritin heavy chain 1)
- GRAPL (GRB2 related adaptor protein like)
- GRB2 (growth factor receptor bound protein 2)
- GRIN1 (glutamate ionotropic receptor NMDA type subunit 1)
- GRK2 (G protein-coupled receptor kinase 2)
- GSK3B (glycogen synthase kinase 3 beta)
- H2AC11 (H2A clustered histone 11)
- H2AC12 (H2A clustered histone 12)
- H2AC14 (H2A clustered histone 14)
- H2AC18 (H2A clustered histone 18)
- H2AC20 (H2A clustered histone 20)
- H2AC4 (H2A clustered histone 4)
- H2AC7 (H2A clustered histone 7)
- H2AX (H2A.X variant histone)
- H2AZ1 (H2A.Z variant histone 1)
- H2AZ2 (H2A.Z variant histone 2)
- H4C1 (H4 clustered histone 1)
- HSPA4 (heat shock protein family A (Hsp70) member 4)
- HSPA5 (heat shock protein family A (Hsp70) member 5)
- HSPA8 (heat shock protein family A (Hsp70) member 8)
- ING2 (inhibitor of growth family member 2)
- ING3 (inhibitor of growth family member 3)
- ING5 (inhibitor of growth family member 5)
- LILRB1 (leukocyte immunoglobulin like receptor B1)
- MACROH2A1 (macroH2A.1 histone)
- MACROH2A2 (macroH2A.2 histone)
- MSN (moesin)
- MT-CO1 (mitochondrially encoded cytochrome c oxidase I)
- NCF4 (neutrophil cytosolic factor 4)
- PEX5 (peroxisomal biogenesis factor 5)
- PIK3R3 (phosphoinositide-3-kinase regulatory subunit 3)
- PKM (pyruvate kinase M1/2)
- PLS3 (plastin 3)
- PXN (paxillin)
- RAD23A (RAD23 nucleotide excision repair protein A)
- RAD23B (RAD23 nucleotide excision repair protein B)
- SFN (stratifin)
- SH3YL1 (SH3 and SYLF domain containing 1)
- SMAD3 (SMAD family member 3)
- SRC (SRC proto-oncogene, non-receptor tyrosine kinase)
- SRMS (src-related kinase lacking C-terminal regulatory tyrosine and N-terminal myristylation sites)
- STAC3 (SH3 and cysteine rich domain 3)
- STAT1 (signal transducer and activator of transcription 1)
- STAT3 (signal transducer and activator of transcription 3)
- STIP1 (stress induced phosphoprotein 1)
- STX10 (syntaxin 10)
- SUMO2 (small ubiquitin like modifier 2)
- TRIM33 (tripartite motif containing 33)
- UBC (ubiquitin C)
- UBD (ubiquitin like modifier D)
- VARS1 (valyl-tRNA synthetase 1)
- YWHAB (tyrosine 3-monooxygenase/tryptophan 5-monooxygenase activation protein beta)
- YWHAE (tyrosine 3-monooxygenase/tryptophan 5-monooxygenase activation protein epsilon)
- YWHAG (tyrosine 3-monooxygenase/tryptophan 5-monooxygenase activation protein gamma)
- YWHAH (tyrosine 3-monooxygenase/tryptophan 5-monooxygenase activation protein eta)
- YWHAQ (tyrosine 3-monooxygenase/tryptophan 5-monooxygenase activation protein theta)
- YWHAZ (tyrosine 3-monooxygenase/tryptophan 5-monooxygenase activation protein zeta)

Set: Human respirovirus 3 phosphoprotein
